Set: Intraorbital Meningioma
Species: Homo sapiens
Database: Harmonizome dataset DisGeNET Gene-Disease Associations
Link: https://www.disgenet.org/browser/0/1/0/C1334261
Set type: disease
Association: gene-disease associations curated from genetic association studies
Measurement: genetic association by data aggregation from genome-wide association and other genetic association studies

Genes (12):
MLLT10 HES1 NF2 BAP1 PGR ALAD CSTB CST3 SMO PTEN AKT1 CTSL
